Organism: Rattus norvegicus
Source: miEAA, GO Annotations indirect mature

microRNAs (24):
- rno-miR-1-3p
- rno-miR-124-3p
- rno-miR-125b-5p
- rno-miR-132-3p
- rno-miR-135a-5p
- rno-miR-139-5p
- rno-miR-150-5p
- rno-miR-17-5p
- rno-miR-181c-5p
- rno-miR-195-5p
- rno-miR-199a-5p
- rno-miR-200a-3p
- rno-miR-203a-3p
- rno-miR-21-3p
- rno-miR-21-5p
- rno-miR-212-3p
- rno-miR-214-3p
- rno-miR-27a-3p
- rno-miR-290
- rno-miR-29a-3p
- rno-miR-29b-3p
- rno-miR-335
- rno-miR-542-3p
- rno-miR-98-5p

microRNA set: signaling receptor binding (GO:0005102)
